Organism: Homo sapiens
Source: Gene Ontology annotations
Aspect: molecular function
Evidence codes: IDA direct assay; IEA electronic annotation; IPI physical interaction; ISS sequence or structural similarity

Genes annotated directly (15):
- AP1G1 (adaptor related protein complex 1 subunit gamma 1): enables, IPI with RAB38 (occurs in membrane) PMID:22511774; IPI with RAB32 (occurs in membrane) PMID:22511774
- AP3B1 (adaptor related protein complex 3 subunit beta 1): enables, IPI with RAB38 (occurs in membrane) PMID:22511774; IPI with RAB32 (occurs in membrane) PMID:22511774
- ARFIP2 (ARF interacting protein 2): enables, IPI with ARF6 PMID:9312003
- DNM1L (dynamin 1L): enables, IDA (has input RAB29; has input RAB38; has input RAB32) PMID:25767741
- EEA1 (early endosome antigen 1): enables, IDA PMID:10491193
- HPS6 (HPS6 biogenesis of lysosomal organelles complex 2 subunit 3): enables, IPI with RAB38 (occurs in membrane) PMID:22511774; IPI with RAB32 (occurs in membrane) PMID:22511774
- MRAS (muscle RAS oncogene homolog): enables, IPI with RAPGEF5 PMID:10934204
- PARD6A (par-6 family cell polarity regulator alpha): enables, ISS
- RAB32 (RAB32, member RAS oncogene family): enables, IPI with AP3B1 PMID:22511774; IPI with AP1G1 PMID:22511774; IPI with HPS6 (occurs in membrane) PMID:22511774
- RAB34 (RAB34, member RAS oncogene family): enables, IPI with UNC13B PMID:16138900
- RAB38 (RAB38, member RAS oncogene family): enables, IPI with AP3B1 PMID:22511774; IPI with AP1G1 PMID:22511774; IPI with HPS6 (occurs in membrane) PMID:22511774
- RAB5B (RAB5B, member RAS oncogene family): enables, IDA PMID:10491193
- RAPGEF5 (Rap guanine nucleotide exchange factor 5): enables, IPI with MRAS PMID:10934204
- RAPGEF6 (Rap guanine nucleotide exchange factor 6): enables, IDA PMID:11524421
- UNC13B (unc-13 homolog B): enables, IPI with RAB34 PMID:16138900

Genes annotated directly: enables, IEA (9):
RAB3A RAC1 ARL13B EXOC2 RAB3D RAB3C CDC42 RAB3B EXOC4

GO term: GTP-dependent protein binding
Binding to a protein or protein complex when at least one of the interacting partners is in the GTP-bound state.
Identifier: GO:0030742
Parent terms: is a protein binding
